Disease: syndromic microphthalmia 5
Species: Rattus norvegicus
Database: Alliance of Genome Resources disease annotations
Description: A syndromic microphthalmia characterized by unilateral or bilateral microphthalmia or clinical anophthalmia and variable additional features that has material basis in heterozygous mutation in the OTX2 gene on chromosome 14q22.3.
Identifier: DOID:0111806
Synonyms: ANOPHTHALMIA-MICROPHTHALMIA SYNDROME; MCOPS5; MCOPS5 RETINAL DYSTROPHY, EARLY-ONSET, WITH OR WITHOUT PITUITARY DYSFUNCTION,; OTX2-RELATED SYNDROMIC MICROPHTHALMIA; syndromic microphthalmia/anophthalmia due to OTX2 mutation; syndromic microphthalmia type 5
Parent terms: is a autosomal dominant disease; is a syndromic microphthalmia
Evidence codes: IEA electronic annotation

Associated genes (1):
- Otx2 (orthodenticle homeobox 2): implicated via orthology, IEA based on OTX2 (Hsa)
